Organism: Schizosaccharomyces pombe
Source: PomBase single-locus phenotype annotations

Genes whose perturbation gives this phenotype (10):
- dna2 (DNA replication endonuclease-helicase Dna2): dna2-L1097S (amino_acid_mutation, Not assayed or wild type, microscopy) PMID:27729451
- res1 (MBF transcription factor complex subunit Res1): res1delta (deletion, microscopy) PMID:25533348
- pku70 (Ku domain protein Pku70): pku70delta (deletion, microscopy) PMID:33723569
- SPOM_SPAC607.02C (uncharacterized protein): SPAC607.02cdelta (deletion, microscopy) PMID:25552606
- pph3 (serine/threonine protein phosphatase): pph3delta (deletion, microscopy) PMID:31833215
- rad52 (DNA recombination mediator Rad52 (previously Rad22)): rad52-Schain (fusion_or_chimera, Knockdown, microscopy) PMID:41330900
- pht1 (histone H2A.Z-like protein Pht1): pht1delta (deletion, microscopy) PMID:33723569; pht1-4KR (amino_acid_mutation, Not assayed or wild type, microscopy) PMID:33723569
- mst1 (histone acetyltransferase, KAT5 family Mst1): mst1-L344S (amino_acid_mutation, Not assayed or wild type, microscopy) PMID:33723569
- dbs2 (protein Dbs2): dbs2delta (deletion, microscopy) PMID:27168121
- ssb1 (DNA replication factor A subunit Ssb1): rpa1-ts (unknown, Not assayed or wild type, microscopy) PMID:27729451

Further genes annotated to more specific terms (5):
ubp16, htb1, ubp15, dcr1, elg1

Phenotype: decreased number of Rad52 foci during vegetative growth
A cell phenotype observed in the vegetative growth phase of the life cycle in which the number of sites at which the protein Rad52 (also called Rad22) accumulates is lower than normal.
Identifier: FYPO:0004516
Synonyms: decreased number of Rad22 foci during vegetative growth; reduced number of Rad52 foci during vegetative growth
Parent terms: is a abnormal cellular physical quality phenotype during vegetative growth
Child terms with annotated genes: decreased number of Rad52 foci at highly transcribed protein-coding genes (1); decreased number of Rad52 foci during mitotic S phase (3); decreased number of Rad52 foci at mitotic DNA replication fork barriers (1)
